fused pharyngeal arches
Mus musculus, Mouse Genome Informatics, Mammalian Phenotype annotations of single-gene genotypes

failure of two or more pharyngeal arches to fully separate

Identifier: MP:0020350
Synonyms: fused branchial arches
Parent terms: is a abnormal pharyngeal arch morphology

Genes whose perturbation gives this phenotype (2):
- Dlx5 (distal-less homeobox 5): Dlx5/Dlx6<tm1Levi>/Dlx5/Dlx6<tm1Levi> PMID:12434331
- Rdh10 (retinol dehydrogenase 10 (all-trans)): Rdh10<trex>/Rdh10<trex> PMID:21305688; Rdh10<trex>/Rdh10<trex> PMID:22319578
